hedgehog family protein binding
Bos taurus, Gene Ontology annotations

Binding to a member of the hedgehog protein family, signaling proteins involved in development.

Identifier: GO:0097108
Parent terms: is a protein binding
Aspect: molecular function
Evidence codes: IEA electronic annotation

Genes annotated directly (3):
- PTCH1 (patched 1): enables, IEA
- PTCH2 (patched 2): enables, IEA
- HHIP (hedgehog interacting protein): enables, IEA
